# protein insertion into mitochondrial membrane

Organism: Candidozyma auris
Source: Gene Ontology annotations
Aspect: biological process
Evidence codes: IEA electronic annotation

The process that results in the incorporation of a protein into a mitochondrial membrane.

Genes annotated directly (1):
- B9J08_004403: acts upstream of or within, IEA

Further genes annotated to more specific terms (1):
- B9J08_003484

Identifier: GO:0051204
Synonyms: integral mitochondrial membrane protein localization; integral mitochondrial membrane protein positioning; localization of protein in mitochondrial membrane; positioning of protein in mitochondrial membrane; protein insertion into mitochondrion membrane; protein-mitochondrial membrane insertion
Parent terms: is a mitochondrial membrane organization; is a protein insertion into membrane; is a establishment of localization in cell; is a establishment of protein localization to organelle; part of protein localization to mitochondrion
Child terms with annotated genes: protein insertion into mitochondrial outer membrane (1)
